PTGR3 (Homo sapiens): relations recorded in MSigDB transcription factor motif sets

PTGR3 has its expression controlled by CEBPA; CEBPB; CEBPD; CREB1; E4F1; EN1; FOXA1; FOXA2; FOXD1; FOXD3; FOXF2; FOXJ2; FOXL1; FOXO1; FOXO3; FOXO4; FOXQ1; GABPA; GABPB2; HNF1A; IRF1; MAX; MECOM; MEF2A; MEIS1.
PTGR3 has its expression controlled by MYC; PAX4; POU2F1; POU3F2; RORA; SMAD3; SOX5; SP1; SREBF1; SRY; TAL1; TCF3; TCF4; YY1; ZBTB14; ZEB1; ZIC1.